Set: innovative
Species: Homo sapiens
Database: Harmonizome dataset GeneRIF Biological Term Annotations
Set type: biological term
Association: gene-biological term associations from literature-supported statements describing functions of genes
Measurement: association by literature curation

Genes (19):
BMP6, LHX1, MIR222, GRIN2B, MYO5A, TRPM1, ACO2, RGS2, GLP1R, LMO2, MIR221, IGF1, PBX2, OGG1, MTHFR, HTR2C, HOXB7, PROM1, NAT2
